microRNA set: vagus nerve morphogenesis (GO:0021644)
Species: Mus musculus
Database: miEAA, GO Annotations indirect mature

microRNAs (11):
- mmu-miR-194-5p
- mmu-miR-362-3p
- mmu-miR-182-5p
- mmu-miR-743a-3p
- mmu-miR-743b-3p
- mmu-miR-139-3p
- mmu-miR-3967
- mmu-miR-5121
- mmu-miR-1969
- mmu-miR-329-3p
- mmu-miR-466i-3p
